Organism: Rattus norvegicus
Source: Gene Ontology annotations
Aspect: biological process
Evidence codes: IEA electronic annotation; ISO sequence orthology; ISS sequence or structural similarity

Genes annotated directly (2):
- Riok3 (RIO kinase 3): involved in, IEA; ISO
- Rnf10 (ring finger protein 10): involved in, ISS; IEA; ISO

GO term: nonfunctional rRNA decay
An rRNA catabolic process that results in the targeted detection and degradation of aberrant rRNAs contained within translationally defective ribosomes, thereby acting as a quality-control system.
Identifier: GO:0070651
Parent terms: is a rRNA catabolic process
